Organism: Rattus norvegicus
Source: Gene Ontology annotations
Aspect: molecular function
Evidence codes: EXP inferred from experiment; IBA biological aspect of ancestor; IDA direct assay; IEA electronic annotation; ISO sequence orthology; ISS sequence or structural similarity; TAS traceable author statement

Genes annotated directly (15):
- Pde10a: enables, EXP PMID:10583409; EXP PMID:14752115; IBA; IEA; 1 more
- Pde11a: enables, EXP PMID:11502204; IEA; IBA; ISO
- Pde1a: enables, IEA; ISO
- Pde1b: enables, EXP PMID:1326532; IEA; ISO
- Pde1c: enables, EXP PMID:7568196; IEA; ISO
- Pde2a: enables, ISS; IBA; IEA; ISO
- Pde3a: enables, ISS; IBA; IEA; ISO
- Pde3b: enables, IDA PMID:9631240; IBA; IEA
- Pde5a: enables, IDA PMID:15100365; IDA PMID:15623434; TAS PMID:9370351; IEA; 3 more
- Pde6a: contributes to, IEA; ISO | enables, IEA; ISS; IBA
- Pde6b: contributes to, IEA; ISO | enables, IEA; ISS; IBA; ISO
- Pde6c: enables, IEA; IBA; ISO
- Pde8a: enables, ISO
- Pde9a: enables, IEA; ISS; IBA; ISO
- Prune1 (prune exopolyphosphatase 1): enables, IEA

Genes annotated directly: enables, IBA (6):
- Pde4a
- Pde4b
- Pde4c
- Pde4d
- Pde7a
- Pde8b

GO term: 3',5'-cyclic-GMP phosphodiesterase activity
Catalysis of the reaction: 3',5'-cyclic GMP + H2O = GMP + H+.
Identifier: GO:0047555
Synonyms: 3',5' cyclic-GMP phosphodiesterase activity; cGMP phosphodiesterase activity; cGMP-specific phosphodiesterase activity; cyclic GMP phosphodiesterase activity; guanosine cyclic 3',5'-phosphate phosphodiesterase activity
Parent terms: is a 3',5'-cyclic-nucleotide phosphodiesterase activity
Child terms with annotated genes: calmodulin-activated dual specificity 3',5'-cyclic-GMP, 3',5'-cyclic-AMP phosphodiesterase activity (3); calmodulin-activated 3',5'-cyclic-GMP phosphodiesterase activity (2)
